Organism: Homo sapiens
Source: DrugCentral

Targets (12):
- SLC12A3 (solute carrier family 12 member 3): inhibitor; mechanism of action; transporter
- CA4 (carbonic anhydrase 4): pKi 6.71; enzyme
- CA2 (carbonic anhydrase 2): pKd 5.56; enzyme
- CA5B (carbonic anhydrase 5B): pKi 8.05; enzyme
- CA12 (carbonic anhydrase 12): pKi 8.35; enzyme
- CA7 (carbonic anhydrase 7): pKi 8.55; enzyme
- CA14 (carbonic anhydrase 14): pKi 5.38; enzyme
- CA9 (carbonic anhydrase 9): pKi 7.64; enzyme
- CA1 (carbonic anhydrase 1): pKi 6.46; enzyme
- CA5A (carbonic anhydrase 5A): pKi 6.04; enzyme
- CA6 (carbonic anhydrase 6): pKi 5.87; enzyme
- CA3 (carbonic anhydrase 3): pKi 4.96; enzyme

Compound: chlortalidone
